Disease: spermatogenic failure 24
Species: Rattus norvegicus
Database: Alliance of Genome Resources disease annotations
Description: A spermatogenic failure characterized by multiple morphologic abnormalities of the flagella, malformed sperm heads, and very low sperm counts that has material basis in homozygous or compound heterozygous mutation in the CFAP69 gene on chromosome 7q21.13.
Identifier: DOID:0111929
Synonyms: CFAP69-RELATED CONDITION; SPGF24
Parent terms: is a autosomal recessive disease; is a spermatogenic failure
Evidence codes: IEA electronic annotation

Associated genes (1):
- Cfap69 (cilia and flagella associated protein 69): implicated via orthology, IEA based on CFAP69 (Hsa), Cfap69 (Mmu)
